Gene set: Leishmaniasis, Visceral
Species: Homo sapiens
Database: Harmonizome dataset CTD Gene-Disease Associations
Link: http://ctdbase.org/detail.go?type=disease&acc=MESH:D007898
Set type: disease
Association: gene-disease associations by manual literature curation
Measurement: association by literature curation

Genes (12):
HLA-DQA1, IL6, CRP, HLA-DRB1, IFNG, IL10RA, KAZA1, TNF, SLC11A1, IL10, IL1B, CSF2
